Transcription factor: TAF2 (TATA-box binding protein associated factor 2)
Organism: Homo sapiens
Source: TFLink, small- and large-scale evidence

Targets (709):
MBTPS2, H2AC11, NOP58, PSMA3, EMC9, ZNF235, RNF34, SMG5, E2F6, PIK3CA, RNF43, BBS1, SEC23IP, GIN1, MTRNR2L1, EMSY, RPS12, RPLP0, POLR2B, RPL9, OTUD6B, PTCD2, TAF11, H2BC9, RPL32,
SLC71A1, MED22, SREBF2, ZNF165, HJURP, CWC15, TET1, CCDC134, RAB5IF, WDR4, TATDN3, LIN54, PTCD3, LRP3, TRAF7, METTL4, FASTKD5, CCDC6, RPL10A, RPS6, SOST, CAGE1, TAF12, KHDC4, ADAT2,
HYCC1, TYW5, LUZP2, MPLKIP, MCMBP, NDUFAF5, ZNF543, DDX19A, DYNLRB1, MKKS, RPUSD4, NDUFC2-KCTD14, ATP5MC1, IER5, ARL14EP, GADD45B, WDR54, MSANTD3, CKAP2, HNRNPUL2, ZNHIT6, SKIC3, RPS15A, ELOC, EPHA7,
BRCA1, RAP2B, C2orf81, POLR3D, NUMB, WBP11, DCAKD, SOX2, INO80C, TAF5, ADAP2, KDM2B, CEBPE, SLC33A1, RARS1, RPLP1, COX16, CITED2, PPP1R8, PIGL, MED1, TOMM6, LDAH, ZNF622, DNAJC25,
CDK5RAP1, PRRC2B, WDR48, EIF2B1, RPS10, ARMC1, LARS1, PTRH2, SSNA1, RO60, CNBD2, HIGD2B, ZNF205, BTF3L4, TRIOBP, ANKRD40, C11orf98, RPL41, HPDL, RPL17-C18orf32, PDCD2, POLR1A, FAM149B1, C11orf65, HDGF,
ZSCAN12, FAM204A, UBAC2, ZMAT4, EMC4, ZNF626, ZNF74, TJAP1, AGPAT4, ZSCAN23, SERINC1, PEX3, OSER1, HMGXB4, BBS4, ITPR1, RPL34, RDH10, RPL14, RSU1, MUL1, SF3B5, LAS1L, BORCS5, RPL7A,
PTGES3, MKRN2, RLIM, AP1AR, BEX4, CDKL2, PUS7, RPL24, FRS3, PSMA5, GTF2E1, CDK2, MRPL43, MOSPD3, NUFIP2, RSL24D1, WDFY3, ZC3H10, ANKRD26, H2BC4, PIGK, AMACR, USP54, RRP15, RPL17,
EFNA4, SGO1, PNN, FRA10AC1, LCMT2, TAF13, TDG, METTL25, TFCP2, ATP5IF1, GUCD1, SLC75A1, MRPL30, ABCB10, CCDC43, TRMT61B, GNB1, KLHL20, ATG9A, ECSIT, ALDH6A1, WDR33, THRAP3, RBSN, MACROD1,
FUT2, IER5L, TARS1, MSH2, RPL26, ZNF282, GPATCH3, ZNF526, AKT2, COG4, EXOSC1, ZNF418, CENPK, MRPL16, ACOT8, SLC35E1, SF3B3, KATNB1, COX15, ZNF580, CHMP2B, DIAPH2, H2AC6, CDC26, ZNF749,
TRAFD1, MRPS30, NUP205, CPT1C, CRLS1, EPS8, TPX2, FAM216A, SASS6, KDM4D, MTERF3, IDH3B, TSSK6, MTF2, ADK, RABAC1, SEMA6A, ZNF608, OTULIN, MED9, C15orf40, NDUFS4, HSP90AA1, NOVA1, C2orf68,
NCAPD2, ATXN3, SMARCC1, GOLT1B, RTCA, XPR1, XPC, KCTD5, PCNP, BMS1, CHN2, TOGARAM1, CWF19L2, FLYWCH2, ZNF175, EXOC6B, SF1, STXBP4, SLC7A6OS, VWA5A, ZNF141, FBXO28, PPAT, VCPIP1, XRN2,
RPL37, SRSF1, KTI12, MDN1, DENND4A, CDKAL1, CCNG2, CENPI, ANP32E, CHRNA1, UTP20, ATP5PD, TMEM238, SRP19, SHISA9, TSLIG3B, ZNF791, TOMM20, FYRD1, TRMT13, UBR5, PRMT7, AHSA1, TOMM7, PAK4,
VIRMA, LTAP1, NDUFV3, FIMP1, ANKS1A, LEO1, ZNF619, NFYA, MAGOHB, PCLAF, GATM, RBM27, GLB1L3, ALKBH3, CEP78, ZNF629, WDR75, ZNF620, TIMM29, COQ9, ZSWIM6, GTF2H3, IDH3G, INTS5, NFX1,
SLC3A2, SNRPB, RELCH, UBL5, BTG1, TRIM61, ERVK3-1, BCO1, EID2B, PSMC5, PIDD1, SUPT7L, NGDN, ANGEL2, MRPS10, RPL38, ZKSCAN4, KIF26B, SRRT, DCP1A, THADA, SLX4IP, RPL11, TMEM33, VPS8,
WDR47, SNRNP70, YJU2, EIF3K, WDR7, MTIF2, RPL19, SLC7A8, CGGBP1, THAP1, TOR1A, KCTD10, STRAP, MRPL44, LACTB, POLR2A, USP8, TFB1M, ZSWIM1, NCAPG, RHBDD3, DNM2, PRDX5, AFG2A, KIFBP,
AFG2B, NUP54, PDAP1, BSDC1, LIN52, KDM1A, DCTN6, FGD6, PWWP2A, ANAPC5, ZFPL1, ZNF222, UBL7, H3C1, RPS11, ZBTB4, TRAV17, CCDC15, PTPDC1, GINS4, POLD4, RCOR1, KLHDC3, TRIM66, CAPZA1,
MECR, TSR2, PIGF, PSMC3IP, DNAJC1, CIART, KBTBD6, ZKSCAN7, MCU, CBX5, MAPDA, CPNE1, TAF2, PAF1, PDCD7, NSL1, RPL27, DDX47, NOP16, DGUOK, DNAJC25-GNG10, RALGAPB, TAB1, SYAP1, RPS7,
SLC25A44, AASS, RBM12, TMBIM4, LYSMD4, RBM23, DDX25, VPS33B, ID1, PUS3, H4C1, OGT, TMEM186, LRSAM1, TPP1, PRRC2C, TNFRSF10D, COX17, PRMT6, PDIA4, H2BC5, SNRPE, PLGRKT, DCAF16, INTS6L,
THAP9, CSPP1, VPS25, MFN1, GTPBP1, RPS3A, DBT, PTCD1, TRMT2B, GTPBP8, CHM, C8orf44, ERBIN, PPWD1, RPS10-NUDT3, APLP2, SPOUT1, MAFB, CCDC71, N4BP2L2, COX7C, HMBS, ZNF581, METTL16, NOCT,
IGFBP6, TPD52L2, ERCC8, COG8, NAT10, LYRM7, RPS13, ZNF770, MORC3, CDCP1, ANKRD13C, ZDHHC16, HPS5, TMOD3, ITGA3, SNRPB2, MRPL3, PDCD10, SPRY1, COPS2, C8orf48, RPL29, CCNI, RPSA, UQCC6,
ANKRD13A, UBXN6, PDSS2, RNF212B, CCNJL, PPCDC, PKIB, ACTR3, ZNF394, SOX12, ZNF625, GOT1, ZC3HC1, CKS2, BIVM, PSMB6, PAFAH2, NSG2, GALK2, ARSK, PPM1J, RBBP4, KDM5A, HINFP, COX10,
SMIM30, PRP4K, MAP4K1, TACO1, RGS5, CDCA5, MED18, NMNAT1, NUDT6, ZNF79, GTF3C3, MTX3, ADAMTS6, HSPE1-MOB4, SNRNP40, PPIP5K2, RAB3GAP2, TRIP4, PPP1R1A, IFT88, MRPL15, PRPF40A, PPIH, NDUFAF2, HNRNPUL2-BSCL2,
SNRPD1, ESF1, PSMD4, PTEN, GAR1, NR2C1, PACSIN3, RANBP3, POGLUT2, TUBG2, GDF5, UCHL3, KIF18A, TMEM115, TBC1D23, NDUFAF1, MYD88, ZNF625-ZNF20, ESYT1, ATP5MF-PTCD1, TMEM79, IFT38, ZNFX1, KRR1, LDLR,
RBM39, CDCA8, RNF139, PLS1, PLCH1, SUMF1, KBTBD4, CEP350, YIPF2, ANAPC2, PSMB4, SLC15A4, NGRN, COMMD6, POP1, SUGCT, CLNS1A, ADAR, THBS4, AFTPH, RPS3, TIAL1, ACP2, HNRNPC, PMM1,
CCDC90B, GTF2H1, SSR2, ZSCAN10, CEP250, PHF12, HOMER1, CWC22, RAB34, MRPS16, PSMA2, MON2, ZSWIM3, ADPRM, BIVM-ERCC5, TERF2IP, ABT1, CDH1, KCTD3, MITD1, RAD54B, HEXIM1, EFNB1, HNRNPAB, DEDD2,
TEX2, SOX11, ANKRD13C-DT, MTOR, GOSR1, NDUFA7, PSMD5, ZKSCAN8, CDC16, TIGD1, GSTCD, ZBTB41, HELQ, FASTKD1, CUL2, CCND1, CA11, WASF2, ZNF320, NPFF, MRPL32, SEC24A, NDUFAF7, MRPL39, CCDC117,
CFAP298-TCP10L, CARD8, BKGD, RLF, CUL3, SLC1A5, RIC1, MBIP, ZNF805, IGFBP5, SNRPG, FBXL12, RTN3, COMMD2, CD2BP2, L1TD1, SPTLC1, VPS33A, NUDT5, BRIP1, FRAS1, SGK3, CDIN1, PRRG2, RPL12,
NUBP1, FIGN, PTPN13, RETSAT, ZSCAN30, PCDH10, ERAP1, FAM168A, RPIA, ICE2, CSKMT, NTRK3, PWP1, RPL5, MED4, WARS2, GORAB, ALG8, ZBTB37, JTB, FUS, AQR, ZNF35, C12orf60, MYO1E,
HSPA4, ARMH3, ETFB, TRAPPC4, DNM1L, ANKRD42, MTHFSD, RIOK2, ESR2
